Organism: Homo sapiens
Source: Human Phenotype Ontology gene annotations

Genes with this phenotype in their diseases (16):
- FCGR2C (Fc gamma receptor IIc (gene/pseudogene)): Immune thrombocytopenia (ORPHA:3002, frequent)
- DOCK11 (dedicator of cytokinesis 11): autoinflammatory disease, multisystem, with immune dysregulation, X-linked (OMIM:301109, 1/8)
- TRAF3 (TNF receptor associated factor 3): immunodeficiency 132B (OMIM:621096, 1/9)
- ADA (adenosine deaminase): T-B-NK- severe combined immunodeficiency due to adenosine deaminase deficiency (ORPHA:277, frequent)
- AIRE (autoimmune regulator): autoimmune polyendocrine syndrome type 1 (OMIM:240300, 7/25)
- PTCRA (pre T cell antigen receptor alpha): immunodeficiency 126, susceptibility to (OMIM:620931, 1/2)
- FOXP3 (forkhead box P3): Immune dysregulation-polyendocrinopathy-enteropathy-X-linked syndrome (ORPHA:37042, frequent)
- RASGRP1 (RAS guanyl releasing protein 1): immunodeficiency 64 (OMIM:618534, 1/2)
- CDK4 (cyclin dependent kinase 4): primary autosomal recessive microcephaly 31 (OMIM:621507, 2/2)
- ITCH (itchy E3 ubiquitin protein ligase): Syndromic multisystem autoimmune disease due to Itch deficiency (ORPHA:228426, frequent)
- RFC4 (replication factor C subunit 4): Morimoto-Ryu-Malicdan neuromuscular syndrome (OMIM:621010, 1/1)
- CD274 (CD274 molecule): infantile onset multisystem autoimmune disease 5 (OMIM:621235, 1/1)
- POMP (proteasome maturation protein): proteasome-associated autoinflammatory syndrome 2 (OMIM:618048, 1/2)
- THRB (thyroid hormone receptor beta): thyroid hormone resistance, generalized, autosomal recessive (OMIM:274300, 1/1); Resistance to thyroid hormone due to a mutation in thyroid hormone receptor beta (ORPHA:566243, frequent)
- NFKB2 (nuclear factor kappa B subunit 2): immunodeficiency, common variable, 10 (OMIM:615577, 2/4)
- LYN (LYN proto-oncogene, Src family tyrosine kinase): autoinflammatory disease, systemic, with vasculitis (OMIM:620376, 1/1)

Genes in whose patients this phenotype was looked for and not seen (3):
- GLIS3 (GLIS family zinc finger 3): neonatal diabetes mellitus with congenital hypothyroidism (OMIM:610199, 0/4)
- TG (thyroglobulin): thyroid dyshormonogenesis 3 (OMIM:274700, 0/1)
- TSHR (thyroid stimulating hormone receptor): familial hyperthyroidism due to mutations in TSH receptor (OMIM:609152, 0/1)

Phenotype: Anti-thyroid peroxidase antibody positivity
The presence of autoantibodies (immunoglobulins) in the serum that react against thyroid peroxidase.
Identifier: HP:0025379
Synonyms: Anti-TPO antibody positivity; Antimicrosomal antibodies; Antimicrosomal antibody positivity; TPOAbs
Parent terms: is a Anti-thyroid antibody positivity
